Organism: Homo sapiens
Source: DisGeNET, all sources
Class: Finding

Score 0.1 to 0.3 (14):
RUNX2, ERCC8, CTSK, EDNRA, ERCC6, FGF10, FGFR3, FGFR2, FLII, KRAS, DEAF1, RAI1, IQSEC2, ARID1B

Disease: Delayed eruption of primary teeth
UMLS: C1849538
